PD227500
Homo sapiens, Probes & Drugs

Targets (4):
- RAB9A (RAB9A, member RAS oncogene family): biochemical pActivity 6.35
- AMPC: biochemical pActivity 4.3
- NPC1 (NPC intracellular cholesterol transporter 1): biochemical pActivity 6.35
- PKM (pyruvate kinase M1/2): biochemical pActivity 4.4
